Organism: Macaca mulatta
Source: Gene Ontology annotations
Aspect: biological process
Evidence codes: IEA electronic annotation

Genes annotated directly (2):
- CAMK2A (calcium/calmodulin dependent protein kinase II alpha): involved in, IEA
- MGLL (monoglyceride lipase): involved in, IEA

GO term: regulation of endocannabinoid signaling pathway
Any process that modulates the frequency, rate or extent of endocannabinoid signaling pathway.
Identifier: GO:2000124
Synonyms: regulation of endocannabinoid signalling pathway
Parent terms: is a regulation of G protein-coupled receptor signaling pathway
Regulates: regulates endocannabinoid signaling pathway
